Organism: Homo sapiens
Source: DSigDB
Evidence: approved drug, ChEMBL activity

Targets (10):
- BAZ2B (bromodomain adjacent to zinc finger domain 2B): Potency 3548.1 nM
- APEX1 (apurinic/apyrimidinic endodeoxyribonuclease 1): Potency 2511.9 nM
- KDM4A (lysine demethylase 4A): Potency 7079.5 nM
- L3MBTL1 (L3MBTL histone methyl-lysine binding protein 1): Potency 891.3 nM
- RECQL (RecQ like helicase): Potency 7943.3 nM
- POLB (DNA polymerase beta): Potency 11220.2 nM
- THRB (thyroid hormone receptor beta): Potency 31622.8 nM
- POLK (DNA polymerase kappa): Potency 6309.6 nM
- POLI (DNA polymerase iota): Potency 2818.4 nM
- POLH (DNA polymerase eta): Potency 31622.8 nM

Compound: METHACYCLINE HYDROCHLORIDE
